Organism: Xenopus laevis
Source: Alliance of Genome Resources disease annotations
Evidence codes: IEA electronic annotation

Associated genes (2):
- eef1a2.L (eukaryotic translation elongation factor 1 alpha 2 L homeolog): implicated via orthology, IEA based on EEF1A2 (Hsa)
- eef1a2.S (eukaryotic translation elongation factor 1 alpha 2 S homeolog): implicated via orthology, IEA based on EEF1A2 (Hsa)

Disease: autosomal dominant intellectual developmental disorder 38
An autosomal dominant intellectual developmental disorder that has material basis in an autosomal dominant mutation of the EEF1A2 gene on chromosome 20q13.33.
Identifier: DOID:0070068
Synonyms: autosomal dominant mental retardation 38; autosomal dominant non-syndromic intellectual disability 38; INTELLECTUAL DISABILITY, AUTOSOMAL DOMINANT 38; MRD38; PRELDS; psychomotor retardation, epilepsy, and language disability syndrome
Parent terms: is a autosomal dominant intellectual developmental disorder
